Disease: Autosomal Dominant Familial Dystonia
Species: Homo sapiens
Database: DisGeNET, curated associations
UMLS: C0752200
Class: Disease or Syndrome

Associated genes (7):
- TOR1A (torsin family 1 member A): score 0.30; CTD; 1 papers
- GLRA1 (glycine receptor alpha 1): score 0.30; CTD; 1 papers
- GNAL (G protein subunit alpha L): score 0.30; CTD; 1 papers
- ALDH5A1 (aldehyde dehydrogenase 5 family member A1): score 0.30; CTD; 1 papers
- PRKRA (protein activator of interferon induced protein kinase EIF2AK2): score 0.30; CTD; 1 papers
- KMT2B (lysine methyltransferase 2B): score 0.30; CTD; 0 papers
- THAP1 (THAP domain containing 1): score 0.30; CTD; 1 papers
